# lissencephaly(DOID:0050453)

Organism: Caenorhabditis elegans
Source: WormEnrichr library Human Diseases from WormBase 2018
Set type: genes linked to a human disease

Genes (14):
cdk-5, cdka-1, dhc-1, lam-1, lis-1, mec-12, nud-1, nud-2, tba-1, tba-2, tba-4, tba-7, tba-8, zyg-8
